15355895-Table2b
Homo sapiens, Harmonizome dataset GeneSigDB Published Gene Signatures

Study: PMID:15355895
Link: http://genesigdb.org/genesigdb/signaturedetail.jsp?signatureId=15355895-Table2b
Set type: PubMedID
Association: gene-PubMedID associations by PubMedID of publication reporting gene signature
Measurement: association by data aggregation

Genes (19):
- PPP2R1A (protein phosphatase 2 scaffold subunit Aalpha)
- ZMYND11 (zinc finger MYND-type containing 11)
- RUNDC3B (RUN domain containing 3B)
- PTP4A1 (protein tyrosine phosphatase 4A1)
- RHOQ (ras homolog family member Q)
- MAPK14 (mitogen-activated protein kinase 14)
- LRRC32 (leucine rich repeat containing 32)
- CALM1 (calmodulin 1)
- PRKCB (protein kinase C beta)
- DUSP10 (dual specificity phosphatase 10)
- SH3BGRL (SH3 domain binding glutamate rich protein like)
- UBE2C (ubiquitin conjugating enzyme E2 C)
- AREG (amphiregulin)
- PTN (pleiotrophin)
- RHOH (ras homolog family member H)
- CCND2 (cyclin D2)
- RASGRP1 (RAS guanyl releasing protein 1)
- RBMS1 (RNA binding motif single stranded interacting protein 1)
- PGAP2 (post-GPI attachment to proteins 2)
